guanylate kinase-associated protein clustering
Rattus norvegicus, Gene Ontology annotations

The clustering process in which guanylate kinase-associated proteins (GKAPs) are localized to distinct domains in the cell membrane. GKAP facilitates assembly of the post synaptic density of neurons.

Identifier: GO:0097117
Synonyms: GKAP clustering
Parent terms: is a protein localization to membrane; part of postsynaptic membrane organization
Aspect: biological process
Evidence codes: ISO sequence orthology; ISS sequence or structural similarity

Genes annotated directly (2):
- Nrxn1 (neurexin 1): involved in, ISO
- Shank3 (SH3 and multiple ankyrin repeat domains 3): involved in, ISS; ISO
